GO term: DNA strand exchange activity
Species: Saccharomyces cerevisiae S288C
Database: Gene Ontology annotations
Description: Catalysis of the identification and base-pairing of homologous sequences between single-stranded DNA and double-stranded DNA.
Identifier: GO:0000150
Synonyms: recombinase activity
Parent terms: is a catalytic activity, acting on DNA
Aspect: molecular function
Evidence codes: IBA biological aspect of ancestor; IDA direct assay; IEA electronic annotation; IMP mutant phenotype; ISS sequence or structural similarity

Genes annotated directly (5):
- DMC1 (recombinase DMC1): enables, IDA PMID:22955832; IDA PMID:23769192; IDA PMID:41206037; IEA; 2 more
- MHR1 (mitochondrial 54S ribosomal protein mL67 MHR1): enables, IDA PMID:12198175; IMP PMID:12198175; IEA
- RAD51 (recombinase RAD51): enables, IDA PMID:20371520; IDA PMID:7634335; IDA PMID:8066464; IEA; 1 more
- RAD52 (recombinase RAD52): enables, IDA PMID:15205482
- RAD57 (putative DNA-dependent ATPase RAD57): enables, IBA
